# MP_ABNORMAL_CATALASE_ACTIVITY

Organism: Mus musculus
Source: MSigDB 2026.2.Mm, Mammalian Phenotype Ontology

anomaly in the ability to catalyze the reaction: 2 hydrogen peroxide = O2 + 2 H2O

Members (5):
Cat, Aifm1, Mir451a, Gpx1, Mir144

Exact source: MP:0011592
